Organism: Mus musculus
Source: CellMarker 2.0
Tissue: Interfollicular epidermis
Condition: normal

Marker genes (1):
- Tnfrsf19 (tumor necrosis factor receptor superfamily, member 19): reported as Troy; experiment (PMID 34358453)

Cell type: Infundibulum basal layer cell, Interfollicular epidermis
Papers: Troy/Tnfrsf19 marks epidermal cells that govern interfollicular epidermal renewal and cornification. Stem cell reports 2021 (PMID 34358453)
